positive regulation of cardiac muscle tissue development
Mus musculus, Gene Ontology annotations

Any process that activates, maintains or increases the frequency, rate or extent of cardiac muscle tissue development.

Identifier: GO:0055025
Synonyms: positive regulation of heart muscle development; up regulation of cardiac muscle development; up-regulation of cardiac muscle development; upregulation of cardiac muscle development
Parent terms: is a positive regulation of striated muscle tissue development; is a regulation of cardiac muscle tissue development
Regulates: positively regulates cardiac muscle tissue development
Aspect: biological process
Evidence codes: IMP mutant phenotype

Genes annotated directly (2):
- Creb1 (cAMP responsive element binding protein 1): acts upstream of or within, IMP PMID:24364879
- Erbb3 (erb-b2 receptor tyrosine kinase 3): acts upstream of or within, IMP PMID:24364879
